# superoxide-generating NADPH oxidase activator activity

Organism: Bos taurus
Source: Gene Ontology annotations
Aspect: molecular function
Evidence codes: IBA biological aspect of ancestor; IEA electronic annotation

Binds to and increases the activity of the enzyme superoxide-generating NADPH oxidase.

Genes annotated directly (6):
- NCF4 (neutrophil cytosolic factor 4): enables, IEA
- NCF1 (neutrophil cytosolic factor 1): enables, IEA; IBA
- SH3PXD2B (SH3 and PX domains 2B): enables, IBA
- NOXO1 (NADPH oxidase organizer 1): enables, IBA
- NCF2 (neutrophil cytosolic factor 2): enables, IEA; IBA
- NOXA1 (NADPH oxidase activator 1): enables, IEA

Identifier: GO:0016176
Parent terms: is a enzyme activator activity
